GO term: orexigenic neuropeptide QRFP receptor binding
Species: Homo sapiens
Database: Gene Ontology annotations
Description: Binding to an orexigenic neuropeptide QRFP receptor.
Identifier: GO:0031854
Parent terms: is a neuropeptide receptor binding
Aspect: molecular function
Evidence codes: IBA biological aspect of ancestor; IEA electronic annotation; ISS sequence or structural similarity

Genes annotated directly (1):
- QRFP (pyroglutamylated RFamide peptide): enables, IEA; ISS; IBA
